Intermediate progenitor cell, Embryo
Mus musculus, CellMarker 2.0

Papers: Transcriptional profiling of sequentially generated septal neuron fates. eLife 2021 (PMID 34851821)
Tissue: Embryo
Condition: normal

Marker genes (1):
- Ascl1 (achaete-scute family bHLH transcription factor 1): experiment (PMID 34851821)
